invasive growth: delayed (Congo Red)
Candida albicans SC5314, Candida Genome Database phenotype annotations

Parent terms: is a invasive growth: delayed

Genes whose perturbation gives this phenotype (1):
- SSU81 (osmosensor): null, homozygous diploid, classical genetics, embedded agar conditions PMID:20384695
